microRNA set: T cell selection (GO:0045058)
Species: Mus musculus
Database: miEAA, GO Annotations indirect mature

microRNAs (7):
mmu-miR-466i-5p mmu-miR-3081-3p mmu-miR-466d-5p mmu-miR-199a-5p mmu-miR-466l-5p mmu-miR-466k mmu-miR-2139
